# actin filament bundle organization

Organism: Candida parapsilosis CDC317
Source: Gene Ontology annotations
Aspect: biological process
Evidence codes: IEA electronic annotation

A process that results in the assembly, arrangement of constituent parts, or disassembly of an actin filament bundle.

Genes annotated directly (1):
- MYO2 (myosin 2): acts upstream of or within, IEA

Further genes annotated to more specific terms (2):
- IQG1 (Iqg1p)
- SAC6 (fimbrin)

Identifier: GO:0061572
Parent terms: is a actin filament organization
Child terms with annotated genes: actin filament bundle assembly (2); actin filament bundle distribution (2); formin-nucleated actin cable organization (2)
